Organism: Schizosaccharomyces pombe
Source: PomBase single-locus phenotype annotations

Genes whose perturbation gives this phenotype (2):
- rtn1 (reticulon Rtn1): rtn1delta (deletion, microscopy) PMID:32023460
- sey1 (GTP-binding protein Sey1): sey1delta (deletion, microscopy) PMID:32023460

Phenotype: decreased cortical endoplasmic reticulum remodeling
A cellular process phenotype observed in the vegetative growth phase of the life cycle in which cortical endoplasmic reticulum (ER) remodeling occurs to a lower extent than normal. Cortical ER remodeling is the dynamic spatial rearrangement of ER tubules near the cell cortex.
Identifier: FYPO:0007268
Synonyms: decreased cortical endoplasmic reticulum remodeling during vegetative growth; decreased cortical ER remodeling; reduced cortical endoplasmic reticulum remodeling
Parent terms: is a abnormal cortical endoplasmic reticulum organization
